# L-serine biosynthetic process

Organism: Saccharomyces cerevisiae S288C
Source: Gene Ontology annotations
Aspect: biological process
Evidence codes: IBA biological aspect of ancestor; IEA electronic annotation; IMP mutant phenotype; RCA reviewed computational analysis

The chemical reactions and pathways resulting in the formation of L-serine.

Genes annotated directly (7):
- LPD1 (dihydrolipoyl dehydrogenase): involved in, IMP PMID:7498764
- SER1 (O-phospho-L-serine:2-oxoglutarate transaminase): involved in, IMP PMID:1326413; IMP PMID:8017107; IEA; IBA; 1 more
- SER2 (phosphoserine phosphatase): involved in, IMP PMID:1326413; IEA; IBA; RCA
- SER3 (phosphoglycerate dehydrogenase SER3): involved in, IMP PMID:12525494; IEA; RCA
- SER33 (phosphoglycerate dehydrogenase SER33): involved in, IMP PMID:12525494; IEA; RCA
- SHM1 (glycine hydroxymethyltransferase SHM1): involved in, RCA
- SHM2 (glycine hydroxymethyltransferase SHM2): involved in, RCA

Identifier: GO:0006564
Synonyms: L-serine anabolism; L-serine biosynthesis; L-serine formation; L-serine synthesis
Parent terms: is a L-serine metabolic process; is a serine family amino acid biosynthetic process; is a proteinogenic amino acid biosynthetic process
